Organism: Homo sapiens
Source: GenCC gene-disease validity submissions

Genes (1):
- NHEJ1 (non-homologous end joining factor 1): definitive (autosomal recessive, ClinGen) PMID:12604777 PMID:16439204; strong (autosomal recessive, Labcorp Genetics (formerly Invitae)) PMID:16439204 PMID:16439205; supportive (autosomal recessive, Orphanet); strong (autosomal recessive, PanelApp Australia) PMID:21535335 PMID:21721379

Disease: Cernunnos-XLF deficiency
Identifier: MONDO:0012650
